Nitrosopumilus maritimus SCM1: curated Gene Ontology annotations
Source: UniProt-GOA
Evidence codes: IDA direct assay; ISS sequence or structural similarity

L-malate dehydrogenase (NAD+) activity (molecular function, GO:0030060)
- mdh (Malate dehydrogenase): enables, ISS

ferrous iron binding (molecular function, GO:0008198)
- mpnS (Methylphosphonate synthase): enables, IDA PMID:22936780

oxidoreductase activity, acting on single donors with incorporation of molecular oxygen, incorporation of two atoms of oxygen (molecular function, GO:0016702)
- mpnS: enables, IDA PMID:22936780

organic phosphonate biosynthetic process (biological process, GO:0032923)
- mpnS: involved in, IDA PMID:22936780
